male infertility due to acephalic spermatozoa
Mus musculus, Alliance of Genome Resources disease annotations

A spermatogenic failure characterized by male infertility caused by a majority of spermatozoa lacking heads.

Identifier: DOID:0112311
Synonyms: acephalic spermatozoa syndrome
Parent terms: is a spermatogenic failure
Child terms with annotated genes: spermatogenic failure 21 (1); spermatogenic failure 16 (1); spermatogenic failure 31 (1); spermatogenic failure 26 (1)
Evidence codes: IEA electronic annotation; TAS traceable author statement

Associated genes (3):
- Ccdc159 (coiled-coil domain containing 159): implicated, TAS (Ccdc159<em1Yingz>) PMID:38236177
- Ccdc188 (coiled-coil domain containing 188): implicated, TAS (Ccdc188<em1Osb>) PMID:39292630
- Cntrob (centrobin, centrosomal BRCA2 interacting protein): implicated via orthology, IEA based on Cntrob (Rno)

Further genes annotated to more specific terms (4):
- Pmfbp1 (polyamine modulated factor 1 binding protein 1)
- Brdt (bromodomain, testis-specific)
- Sun5 (Sad1 and UNC84 domain containing 5)
- Tsga10 (testis specific 10)
